Organism: Homo sapiens
Source: Harmonizome dataset GO Molecular Function Annotations 2025
Set type: molecular function
Association: gene-molecular function associations from curated gene annotations
Measurement: association by literature curation

Genes (114):
CCND1, CCND2, MAP2K1, FAF1, GPRC5A, NCKAP1L, AKT1S1, GPRC5D, ELP3, CCNE2, MBIP, CDPF1, CDK5R1, MAP3K20, DAXX, CCNJL, DUS2, GPRC5B, PRKAR2B, PRKRIP1, GMFB, CNPPD1, ANKLE2, CCNC, CCND3,
CXCL10, QARS1, INSR, PROC, DNAJC3, CDKN1B, DBF4B, ANKRD54, CAB39, TRIB1, SOCS1, GCN1, NEK9, MOB3B, MOB3C, CCNL2, CDK4, TAOK3, RPTOR, CCNL1, PAK1IP1, RGCC, SOCS3, CSNK2B, STK11,
PRKAR1A, SPDYA, EPX, SMCR8, SNCA, CCNO, CCNF, CCNP, CCNY, CCNI, PRKAR1B, CDKN1C, CCNA2, GPRC5C, CCNB1, PRKRA, GSKIP, ITPRIP, TTR, PARVA, SPRY4, MOB1A, RPLP1, CCNE1, CCNG2,
RHEB, ATG13, HEXIM1, WNK1, PRKAG2, ELP4, CCNA1, PRKAG1, SH3BP5L, MOB1B, PPP1R1B, CCNB2, MOB3A, CCNB3, CCNH, KIDINS220, WNT11, STRADA, PDE8A, AGAP2, MAPK8IP1, CCNG1, GMFG, CCNQ, MARK2,
MOB2, MAPK8IP2, CCNJ, CCNI2, PRKAR2A, SH3BP5, DEPTOR, PRKAG3, DUSP19, NPM1, MT3, NCK1, YWHAB, MADD

Gene list: protein kinase regulator activity
Modulates the activity of a protein kinase, an enzyme which phosphorylates a protein. (Gene Ontology, GO_0019887)
Link: http://amigo.geneontology.org/amigo/term/GO:0019887
